preanal ganglion
Caenorhabditis elegans, WormBase anatomy annotations

ganglion anterior to the anus.

Identifier: WBbt:0005448
Parent terms: is a body ganglion
Child terms with annotated genes: preanal ganglion neuron (2248)
Further genes annotated only to more specific terms: 2229

Genes expressed here (37):
- unc-116 (Kinesin heavy chain): partial, WBPaper00024617
- rsbp-1 (Abi_C domain-containing protein): WBPaper00041132
- srb-16 (Serpentine receptor class beta-16): uncertain, WBPaper00053510
- cdc-25.4 (M-phase inducer phosphatase): WBPaper00050301
- pes-7 (Calponin-homology (CH) domain-containing protein): WBPaper00001752
- ida-1 (Receptor-type tyrosine-protein phosphatase-like ida-1): WBPaper00004518
- ptc-3 (Protein patched homolog 3): WBPaper00037993
- aakg-5 (CBS domain-containing protein): WBPaper00044832
- mau-2 (Maternal uncoordinated protein 2): WBPaper00024594
- klc-2 (Kinesin light chain): partial, WBPaper00024617
- clr-1 (Receptor-type tyrosine-protein phosphatase;protein-tyrosine-phosphatase): WBPaper00054460
- egl-44 (TEA domain-containing protein;Transcription enhancer factor-like protein egl-44): WBPaper00004624
- unc-119 (Protein unc-119): WBPaper00002306; WBPaper00002632
- unc-53 (Adapter protein unc-53;Calponin-homology (CH) domain-containing protein): WBPaper00005353 | partial, WBPaper00005353
- sel-2 (Putative neurobeachin homolog): WBPaper00005281
- pck-1 (Phosphoenolpyruvate carboxykinase): WBPaper00059520
- npr-1 (Neuropeptide receptor npr-1): WBPaper00003187
- unc-16 (JNK-interacting protein): WBPaper00005014
- egl-19 (Voltage-dependent L-type calcium channel subunit alpha): WBPaper00002912
- acy-1 (adenylate cyclase): WBPaper00003207
- ZC443.3 (Glutamic acid-rich protein-like): uncertain, WBPaper00036040
- drp-1 (Dynamin-1-like protein drp-1): WBPaper00003790
- mek-1 (Dual specificity mitogen-activated protein kinase kinase mek-1): WBPaper00004381
- lis-1 (Lissencephaly-1 homolog): WBPaper00004895
- egl-21 (Carboxypeptidase E): partial, WBPaper00005776
- icd-1 (Transcription factor BTF3 homolog): WBPaper00006037
- gly-13 (Putative alpha-1,3-mannosyl-glycoprotein 2-beta-N-acetylglucosaminyltransferase): WBPaper00003352
- clh-2 (Chloride channel protein): WBPaper00004423
- hid-1 (Protein HID1): uncertain, WBPaper00005281
- aakg-4 (CBS domain-containing protein): WBPaper00044832
- mtm-6 (Phosphatidylinositol-3,5-bisphosphate 3-phosphatase MTMR6;phosphatidylinositol-3,5-bisphosphate 3-phosphatase): WBPaper00046089
- unc-63 (Acetylcholine receptor subunit alpha-type unc-63): WBPaper00024530
- unc-69 (Short coiled-coil protein;Short coiled-coil protein homolog): WBPaper00027646
- exc-7 (RRM domain-containing protein): WBPaper00003609
- nhx-5 (Sodium/hydrogen exchanger): WBPaper00005421
- sem-4 (Spalt-like protein sem-4): WBPaper00004300
- gly-12 (Alpha-1,3-mannosyl-glycoprotein 2-beta-N-acetylglucosaminyltransferase): WBPaper00003352
